Organism: Homo sapiens
Source: Harmonizome dataset GO Biological Process Annotations 2023
Set type: biological process
Association: gene-biological process associations from curated gene annotations
Measurement: association by literature curation

Genes (7):
C12orf57, CAV3, DMD, DMPK, KCNJ2, SCN4A, SLC8A3

Gene list: regulation of skeletal muscle contraction
Any process that modulates the frequency, rate or extent of skeletal muscle contraction. (Gene Ontology, GO_0014819)
Link: http://amigo.geneontology.org/amigo/term/GO_0014819
